Organism: Bos taurus
Source: Gene Ontology annotations
Aspect: biological process
Evidence codes: IEA electronic annotation

Genes annotated directly (1):
- NAA10 (N-alpha-acetyltransferase 10, NatA catalytic subunit): involved in, IEA

GO term: positive regulation of protein refolding
Any process that activates or increases the frequency, rate or extent of protein refolding.
Identifier: GO:1904592
Synonyms: up regulation of protein refolding; up-regulation of protein refolding; upregulation of protein refolding
Parent terms: is a regulation of protein refolding; is a positive regulation of protein folding
Regulates: positively regulates protein refolding
